Organism: Homo sapiens
Source: Gene Ontology annotations
Aspect: biological process
Evidence codes: IDA direct assay; IEA electronic annotation; IMP mutant phenotype

Genes annotated directly (5):
- IRGM (immunity related GTPase M): involved in, IDA PMID:25891078
- LRSAM1 (leucine rich repeat and sterile alpha motif containing 1): involved in, IMP PMID:23245322
- OPTN (optineurin): involved in, IMP PMID:21617041
- RNF31 (ring finger protein 31): involved in, IDA PMID:28481331
- TBK1 (TANK binding kinase 1): involved in, IEA

GO term: positive regulation of xenophagy
Any process that activates or increases the frequency, rate or extent of xenophagy.
Identifier: GO:1904417
Synonyms: up regulation of xenophagy; up-regulation of xenophagy; upregulation of xenophagy
Parent terms: is a positive regulation of macroautophagy; is a positive regulation of defense response; is a positive regulation of response to external stimulus; is a regulation of xenophagy
Regulates: positively regulates xenophagy
